# Ints12

Organism: Mus musculus
Source: miEAA, miRTarBase mature

microRNAs (15):
- mmu-miR-30b-5p
- mmu-miR-466n-3p
- mmu-miR-30e-5p
- mmu-miR-669f-3p
- mmu-miR-30d-5p
- mmu-miR-30a-5p
- mmu-miR-297b-3p
- mmu-miR-3094-5p
- mmu-miR-467g
- mmu-miR-669m-3p
- mmu-miR-466d-3p
- mmu-miR-466e-3p
- mmu-miR-30c-5p
- mmu-miR-384-5p
- mmu-miR-466a-3p
